Gene set: GOBP_CELLULAR_RESPONSE_TO_LIGHT_INTENSITY
Species: Mus musculus
Database: MSigDB 2026.2.Mm, GO biological process
Description: cellular response to light intensity
Exact source: GO:0071484

Members (5):
Akt2, Gnb5, Rgs9, Slc24a2, Slc24a4
